# Obtuse angle of mandible

Organism: Homo sapiens
Source: Human Phenotype Ontology gene annotations

Abnormally flat (obtuse) angle of the mandible. The angle of the mandibular, located at the junction between the body and the ramus of the mandible, is normally close to being a right angle. This terms describes an abnormal increase of this angle such that the mandible appears flatter than normal.

Genes with this phenotype in their diseases (3):
- FLNA (filamin A): Melnick-Needles syndrome (OMIM:309350)
- CTSK (cathepsin K): Pycnodysostosis (ORPHA:763, very frequent)
- TONSL (tonsoku like, DNA repair protein): SPONASTRIME dysplasia (ORPHA:93357, occasional)

Identifier: HP:0005446
Synonyms: High mandibular plane angle; Steep mandibular plane angle
Parent terms: is a Abnormal mandible morphology
